# transcription export complex 2

Organism: Macaca mulatta
Source: Gene Ontology annotations
Aspect: cellular component
Evidence codes: IBA biological aspect of ancestor; IEA electronic annotation

A protein complex that couples SAGA-dependent gene expression to mRNA export at the inner side of the nuclear pore complex (NPC). The TREX-2 complex is tethered to the inner side of the NPC via the nucleoporins Nup1 and Nup60; in S. cerevisiae it contains Sac3p, Thp1p, Sem1, Sus1p and Cdc31p.

Genes annotated directly (5):
- CETN3 (centrin 3): part of, IEA
- ENY2 (ENY2 transcription and export complex 2 subunit): part of, IEA; IBA
- MCM3AP (minichromosome maintenance complex component 3 associated protein): part of, IBA; IEA
- PCID2 (PCI domain containing 2): part of, IEA; IBA
- SEM1 (SEM1 26S proteasome subunit): part of, IEA

Identifier: GO:0070390
Synonyms: Sac3-Thp1-Sus1-Sem1-Cdc31 complex; TREX-2 complex
Parent terms: is a nuclear protein-containing complex
